GO term: succinylglutamate desuccinylase activity
Species: Escherichia coli K-12
Database: Gene Ontology annotations
Description: Catalysis of the reaction: N-succinyl-L-glutamate + H2O = L-glutamate + succinate.
Identifier: GO:0009017
Synonyms: N2-succinylglutamate desuccinylase activity
Parent terms: is a hydrolase activity, acting on carbon-nitrogen (but not peptide) bonds, in linear amides
Aspect: molecular function
Evidence codes: IDA direct assay; IEA electronic annotation

Genes annotated directly (1):
- astE (succinylglutamate desuccinylase): enables, IDA PMID:9696779; IEA
